methotrexate BOSS
Homo sapiens, Enrichr library DSigDB

Set type: genes related to a drug: targets, kinase assay hits, perturbation signatures and literature links
Resource: http://tanlab.ucdenver.edu/DSigDB/DSigDBv1.0/

Genes (182):
ABCA1, ABCC2, ABCC3, ABCC4, ABCG2, ACE, ACKR5, ACR, ADA, AK5, AKR1B1, ALB, AOX1, APEX1, ASRGL1, ATIC, ATP1B1, ATP8A2, AURKB, BCL2, BCL6, BRD2, BTF3P11, BTG3, CASP3,
CASP9, CBL, CBX8, CD19, CD28, CD34, CD4, CD40LG, CD68, CD8A, CDH2, CDT1, CEBPZ, CGB5, COX8C, CR1, CREBZF, CSF2, CSF3, CSH1, CYGB, CYLD, CYP1A2, CYP2C19, CYP2C8,
CYP2C9, CYP2D6, CYP3A4, CYREN, DDR2, DECR1, DHFR, DNMT1, EFS, EGF, EGFR, EHMT2, ERBB2, ERCC1, EREG, ESR1, ETFB, F3, FLT1, FOXP3, FPGS, FUBP1, FUT4, GGH, GPX1,
HBB, HK1, HPD, HSD17B1, HSD17B10, ICOS, IDH1, IFNA1, IFNA17, IFNB1, IFNG, IGFBP1, IGHV3-16, IGLL2P, IGLL3P, IL10, IL18, IL1B, IL2, IL27, IL2RA, IL36G, IL4, IL6, IL6R,
INS, ISYNA1, ITPA, KIT, KLK7, LDHA, MDM2, MDM4, MMP3, MMP9, MPHOSPH8, MPO, MTHFD1, MTHFR, MTR, MTRR, MTX1, MYC, NCAM1, NCOA1, NCOA3, NELFCD, NFE2L2, NFKBIL1, NR1H4,
NR4A1, NR5A1, NR5A2, NSG1, NUP214, OCLN, OPTN, PALLD, PGR, PHETA1, PITX1, PLXNA3, POLB, POLD4, POLH, POLI, POMC, PPARG, PR@, PRDX2, PRF1, PRMT1, PRSS2, RAPH1, RHO,
ROS1, RTEL1, SAA1, SERPINA1, SHMT2, SLC17A5, SLC19A1, SLC22A8, SLC25A16, SLC7A1, SLCO1A2, SMUG1, SOD1, SYF2, TBXAS1, TDP1, TJP1, TLR4, TNF, TNFRSF10B, TNFRSF8, TNFSF11, TOP2A, TP53, TRAPPC9,
TSC1, TYMS, USO1, VDR, VEGFA, VIM, WLS
